# Detection of Mechanical Stimulus (GO:0050982)

Organism: Homo sapiens
Source: Enrichr library GO Biological Process 2026
Set type: genes annotated to a Gene Ontology biological process
Resource: http://www.geneontology.org/

Genes (20):
- CAV3 (caveolin 3)
- CDH2 (cadherin 2)
- CSRP3 (cysteine and glycine rich protein 3)
- CTNNB1 (catenin beta 1)
- JUP (junction plakoglobin)
- LHFPL5 (LHFPL tetraspan subfamily member 5)
- PECAM1 (platelet and endothelial cell adhesion molecule 1)
- PIEZO1 (piezo type mechanosensitive ion channel component 1 (Er blood group))
- PIEZO2 (piezo type mechanosensitive ion channel component 2)
- PKD1 (polycystin 1, transient receptor potential channel interacting)
- PKD1L1 (polycystin 1 like 1, transient receptor potential channel interacting)
- PKD1L2 (polycystin 1 like 2 (gene/pseudogene))
- PKD1L3 (polycystin 1 like 3, transient receptor potential channel interacting)
- PKD2 (polycystin 2, transient receptor potential cation channel)
- PKD2L1 (polycystin 2 like 1, transient receptor potential cation channel)
- PKD2L2 (polycystin 2 like 2, transient receptor potential cation channel)
- PKDREJ (polycystin family receptor for egg jelly)
- PTK2 (protein tyrosine kinase 2)
- TCAP (titin-cap)
- TTN (titin)
